Organism: Homo sapiens
Source: DISEASES (Jensen lab), knowledge channel; confidence from 1 to 5

Genes annotated directly (1):
- CP (ceruloplasmin): confidence 5, MedlinePlus

Further genes annotated to more specific terms (11):
- PANK2 (pantothenate kinase 2)
- FTL (ferritin light chain)
- PLA2G6 (phospholipase A2 group VI)
- HAMP (hepcidin antimicrobial peptide)
- TFR2 (transferrin receptor 2)
- WDR45 (WD repeat domain 45)
- C19orf12 (chromosome 19 open reading frame 12)
- SLC40A1 (solute carrier family 40 member 1)
- BCS1L (BCS1 ubiquinol-cytochrome c reductase complex chaperone)
- HFE (homeostatic iron regulator)
- HJV (hemojuvelin BMP co-receptor)

Term: iron metabolism disease
Disorders in the processing of iron in the body: its absorption, transport, storage, and utilization. (From Mosby's Medical, Nursing, & Allied Health Dictionary, 4th ed)
Identifier: DOID:2351
Synonyms: disorder of iron metabolism; iron disorder; iron metabolism disorder; iron metabolism disorders
Parent terms: is a mineral metabolism disease
Child terms with annotated genes: aceruloplasminemia (1); neurodegeneration with brain iron accumulation (5); Hyperferritinemia (1); Iron Overload (6)
